Organism: Danio rerio
Source: FishEnrichr library GO Biological Process 2018
Set type: genes annotated to a Gene Ontology biological process

Genes (12):
atm cep63 chek2 dot1l phkg1b rad1 rad17 stk33 tp53 tp53bp1 usp28 waca

Set: DNA damage checkpoint (GO:0000077)
